GO term: muscle cell migration
Species: Danio rerio
Database: Gene Ontology annotations
Description: The orderly movement of a muscle cell from one site to another, often during the development of a multicellular organism.
Identifier: GO:0014812
Parent terms: is a cell migration
Child terms with annotated genes: smooth muscle cell migration (1); myotube cell migration (1)
Aspect: biological process
Evidence codes: IGI genetic interaction; IMP mutant phenotype

Genes annotated directly (1):
- vangl2 (VANGL planar cell polarity protein 2): acts upstream of or within, IGI with ZFIN:ZDB-GENO-070906-2 PMID:17849437; IMP PMID:17849437

Further genes annotated to more specific terms (2):
- akap12b (A-kinase anchoring protein 12b)
- plat (plasminogen activator, tissue)
